Disease: Galloway-Mowat syndrome 6
Species: Homo sapiens
Database: Alliance of Genome Resources disease annotations
Description: A Galloway-Mowat syndrome that has material basis in homozygous or compound heterozygous mutation in the WDR4 gene on chromosome 21q22.
Identifier: DOID:0061289
Synonyms: GAMOS6
Parent terms: is a autosomal recessive disease; is a Galloway-Mowat syndrome
Evidence codes: IAGP association of genotype and phenotype

Associated genes (1):
- WDR4 (WDR4 tRNA N7-guanosine methyltransferase non-catalytic subunit): implicated, IAGP
